Organism: Homo sapiens
Source: ChEA3, ARCHS4 co-expression library
Content: the 300 genes whose expression follows the factor's most closely across public RNA-seq samples

Co-expressed genes (300):
TACSTD2, PDIA2, PNLIPRP2, CELA3A, CELA2A, CPA1, PLA2G1B, KLK1, CELA2B, SYCN, CTRL, CELA3B, PRSS1, GP2, CTRB2, CTRB1, PRSS3, AMY2A, CTRC, EEIG1, TEF, PRSS2, CLPS, PNLIPRP1, THRA,
CLDN4, SLC6A17, PNLIP, RBPJL, PRSS3P1, CPA2, AQP12A, ELF3, PRSS8, SYN1, PRSS3P2, SNCB, MAPRE3, IL22RA1, NDRG2, KLHL21, FAIM2, PHYHIP, NFIC, STXBP1, LYNX1, VAMP2, TNFRSF12A, PACSIN1, CRY2,
SYNPO, GABARAPL1, DNM1, AMY2B, CPLX2, PKD1, TPPP, MAP2K3, DNAJB2, IQSEC3, SYT7, WBP2, GABRD, CAMTA2, ATN1, CPLX1, AQP12B, CLSTN1, TOM1L2, KCNJ9, PER1, TM4SF1, SLC17A7, DLG4, LGI3,
SQSTM1, MTSS2, IDS, SERPINI2, CEL, BHLHE40, GRIN1, ATP1A3, SLC25A22, RAB11FIP5, STX1A, CBX7, BCL2L2, KLC2, MAPK8IP3, SNPH, DUSP8, CA11, STX1B, CDC42EP1, MEF2D, CEND1, PRSS22, DAB2IP, HSPB8,
TMEM52, SCAMP5, CAMK2A, CAMK2B, NFIX, SLC25A23, PPP2R2C, PIP5K1C, RASGRF1, ASPNAT, CLSTN3, CPB1, TOLLIP, NCDN, NGEF, NEURL1, MINK1, TMEM151B, SCN1B, SYNGR1, PLEKHM2, TLE5, ZBTB4, CSRP1, RAB3A,
FXYD1, PRKAR1B, IQSEC2, BRSK1, SLC8A2, CNTNAP1, ABCA2, FOSL1, NDRG4, RAP1GAP, GDI1, PNMA8B, PSD, SLC12A5, SOD3, TUBB4A, COBL, GNAO1, PPFIA4, ANXA11, REG3G, KIF5A, MBNL2, RUSC2, APOBEC3B,
PLEKHB1, RIPK4, ZC3H12A, MAPK8IP1, KIF1A, FBXO2, KNDC1, DDN, CADM3, PER3, NCS1, CLDN1, KCNT1, PPL, DVL1, SYP, TP53INP2, ZBTB47, MAP1A, MAPK8IP2, IGSF8, CEP170B, CLIP3, GAS7, WSCD2,
GABBR1, GNMT, NRXN2, EEF1A2, HPCAL4, PTPRN, CLPTM1, TNS2, FBXL16, CLU, AMYP1, SH3GL2, HCN2, ABLIM1, EPB41L1, PINK1, MAP4, CALM3, MTURN, SHISA4, HID1, EPHA2, RUNDC3A, CIC, CBLN3,
JPH3, KIFC2, ATP6V0A1, UNC5A, MAP3K10, ERP27, SPTBN4, KIAA0513, FBXO31, CTIF, PPP2R5B, ABLIM2, RPH3A, UBC, MAP1LC3A, CDC42EP4, CRTC1, FAM3B, ACAP3, CAMKK1, SEPTIN4, ERRFI1, TSPYL2, APBB1, RCAN2,
GRIN2C, CDH22, TMEM184B, PRNP, ATP1A2, HAPLN4, ZNF358, CDK5R2, FAM163B, NR1D2, ARHGEF25, TMOD1, KCNC1, SRPRA, SNTA1, KCNJ4, GADD45B, PPP3R1, PPARD, CAMKK2, LMTK3, NFE2L1, MT1E, DGKZ, PAQR6,
ATP1A1, GRM4, GIT1, ACADVL, RBFOX1, KLF9, TLE2, PNPLA2, PRR35, BSN, TNK2, SERPING1, TMBIM1, JUP, ZER1, KCNJ12, UNC13A, SCN4B, ATP6V0C, H3-3A, PHF24, CD99L2, SPINT1, KCNC3, TMED6,
TRPV6, SEPTIN5, PPFIA3, PALM, AGAP2, GUCA1C, SPSB1, SLC22A17, TCEA3, PRKACA, CDK18, TMED11P, KCNK1, TESK1, TMEM59L, CTSF, SPINK1, GOLGA7B, SPATA2, LTBP3, SNAP91, PTPN23, TMEM151A, PTPRN2, NRGN

Transcription factor: NR1D1 (nuclear receptor subfamily 1 group D member 1)
